Organism: Bos taurus
Source: Gene Ontology annotations
Aspect: biological process
Evidence codes: IBA biological aspect of ancestor; IEA electronic annotation

Genes annotated directly (4):
- ABHD17C (abhydrolase domain containing 17C, depalmitoylase): involved in, IBA; IEA
- ABHD17B (abhydrolase domain containing 17B, depalmitoylase): involved in, IEA
- ABHD17A (abhydrolase domain containing 17A, depalmitoylase): involved in, IBA
- ZDHHC1 (zinc finger DHHC-type containing 1): involved in, IEA

Further genes annotated to more specific terms (6):
DTX3L, EZR, MSN, RDX, ROCK2, SORL1

GO term: positive regulation of protein localization to endosome
Any process that activates or increases the frequency, rate or extent of protein localization to endosome.
Identifier: GO:1905668
Synonyms: positive regulation of protein localisation in endosome; positive regulation of protein localization in endosome; up regulation of protein localisation in endosome; up regulation of protein localization in endosome; up regulation of protein localization to endosome; up-regulation of protein localisation in endosome
Parent terms: is a positive regulation of protein localization; is a regulation of protein localization to endosome
Regulates: positively regulates protein localization to endosome
Child terms with annotated genes: positive regulation of protein localization to early endosome (6)
